Organism: Homo sapiens
Source: TISSUES (Jensen lab), knowledge channel; confidence from 1 to 5
Aspect: BrendaTissueOBO

Genes annotated directly: confidence 4, UniProtKB-RC (157):
EEF1D, RPLP1, ITM2B, PRKAR2A, FAM171B, GNG3, MRPL33, ARL5A, LACTB, PSMC5, ATAD1, PSMD4, SSR3, WSB1, PTGES3, SLC25A28, P2RX2, ATP5F1E, CMPK1, THRB, ING4, COPG1, RPL32, RPL36A, CRHR1,
RTRAF, AK9, NDUFS3, MAPK13, HNRNPC, H2AZ1, CHCHD2, SURF4, PSMC1, OGN, FGFR4, NCOA3, VDAC1, GH1, ASIC4, RACK1, VTN, NRG1, SSBP2, RPS6, HDGF, SCFD1, AUP1, ARF1, LHB,
KCNJ5, PSMA6, POU1F1, ADCYAP1R1, ATP6V1D, RAB27A, IGSF1, SARAF, DPH5, CFAP20, RPL39, PIGP, POLR2G, DNAJC5, PPP4R1, CGA, TPPP3, PLAGL1, CTNNA1, INSIG2, RPL31, NMU, TPI1, TMSB4X, COPS4,
DYNLL1, SPIN1, RPS26, RPL24, UQCRQ, SCG3, TVP23B, POMC, ITM2C, EIF1B, CNBP, DYNC1LI1, ASAH1, ZNF684, TCEAL4, RPL27, GIPC1, RPS3A, TRHR, NCOR2, GNG5, RPL19, GNRHR, TSPAN13, GABARAPL2,
GGPS1, NUP54, SCG5, BABAM1, GAL, RAB10, DAD1, RPL37, LMBR1L, NDUFV1, CCSER2, RPS3, RASD1, FKBP7, NUTF2, RTN4, POLR3H, RPS20, RALY, NUDC, AVPI1, TTC8, RPS29, ZFR, SUMO2,
RPL30, RPL10A, QPCT, GHSR, RPS24, LCN1, CLDN9, RAN, GTF3C6, HSP90AA1, ODF2L, FGA, SPP1, COPS2, CRYL1, FLVCR2, CHGA, FNBP1L, CAP1, RPL23, RPS23, GPR50, RPS15A, RPLP2, CSDE1,
VCP, GPR179, RPS7, SPEN, CHGB, SCG2, GHRHR

Term: hypophysis
A small oval endocrine organ that is attached to the infundibulum of the brain, consists of an epithelial anterior lobe joined by an intermediate part to a posterior lobe of nervous origin, and produces various internal secretions directly or indirectly impinging on most basic body functions.
Identifier: BTO:0001073
Parent terms: is a endocrine gland; part of cerebellum
Child terms with annotated genes: anterior lobe (2)
